Organism: Dictyostelium discoideum
Source: Gene Ontology annotations
Aspect: molecular function
Evidence codes: IBA biological aspect of ancestor

Genes annotated directly (1):
- tkrA: enables, IBA

GO term: hydroxypyruvate reductase [NAD(P)H] activity
Catalysis of the reaction: (R)-glycerate + NAD(P)+ = 3-hydroxypyruvate + NAD(P)H + H+.
Identifier: GO:0016618
Parent terms: is a oxidoreductase activity, acting on the CH-OH group of donors, NAD or NADP as acceptor
